Organism: Homo sapiens
Source: Enrichr library BioPlex 2017
Set type: proteins that physically interact with the named protein or belong to its complex
Resource: http://bioplex.hms.harvard.edu/

Genes (73):
AQR, ARHGEF17, ARHGEF2, AURKAIP1, BUD31, CCDC12, CCT2, CCT3, CCT4, CCT5, CCT6A, CCT6B, CCT7, CDC40, CDC5L, CENATAC, CRNKL1, CUX1, CWF19L2, DACH1, DCAF13, DHX35, DPYSL2, DVL3, EAPP,
ECD, EIF4E2, EXO1, FRMD4A, GIGYF1, GIGYF2, GPATCH1, GPSM1, ISY1, KCTD3, KIAA1143, KIAA1671, MPRIP, NEK1, NET1, NKAPD1, NUMA1, PABIR2, PIKFYVE, PPIE, PPP1R13L, PRKAG2, PRPF19, PSMG2, RBM15B,
RIMS4, RNF187, SGO2, SH2B2, SHKBP1, SIPA1L1, SIPA1L3, SNRPE, SNRPF, SNRPG, SNRPN, SNW1, SYF2, TBC1D3, TCP1, TSSC4, UBB, USB1, XAB2, YJU2, ZC3H18, ZHX1, ZNF140

Gene list: WDR83
